Organism: Homo sapiens
Source: miEAA, GO Annotations indirect mature

microRNAs (14):
hsa-miR-1231, hsa-miR-1299, hsa-miR-3152-5p, hsa-miR-3655, hsa-miR-4267, hsa-miR-4288, hsa-miR-6128, hsa-miR-632, hsa-miR-6778-3p, hsa-miR-6791-3p, hsa-miR-6829-3p, hsa-miR-6836-3p, hsa-miR-7977, hsa-miR-875-3p

microRNA set: cerebellar Purkinje cell layer development (GO:0021680)
